congenital disorder of glycosylation Iw
Drosophila melanogaster, Alliance of Genome Resources disease annotations

A congenital disorder of glycosylation I that is characterized by developmental delay, intellectual disability, failure to thrive, hypotonia and seizures and has material basis in homozygous mutation in the STT3A gene on chromosome 11q24.

Identifier: DOID:0080572
Synonyms: CDG1W; CDG Iw; CDGIw; CDG syndrome type Iw; congenital disorder of glycosylation 1w; congenital disorder of glycosylation type 1W
Parent terms: is a congenital disorder of glycosylation type I; is a autosomal recessive disease
Evidence codes: IEA electronic annotation

Associated genes (2):
- Stt3A (Catalytic subunit 3A of the oligosaccharyltransferase complex): implicated via orthology, IEA based on STT3 (Sce), STT3A (Hsa)
- Stt3B (Catalytic subunit 3B of the oligosaccharyltransferase complex): implicated via orthology, IEA based on STT3 (Sce)
